E2F2
Homo sapiens, miEAA, TransmiR Transcription factors precursor

microRNAs (9):
hsa-mir-12136 hsa-mir-17 hsa-mir-18a hsa-mir-19a hsa-mir-19b-1 hsa-mir-20a hsa-mir-25 hsa-mir-4485 hsa-mir-92a-1
